# positive regulation of programmed cell death (GO:0043068)

Organism: Homo sapiens
Source: miEAA, GO Annotations indirect mature

microRNAs (44):
hsa-miR-214-3p, hsa-miR-6799-3p, hsa-miR-1913, hsa-miR-452-5p, hsa-miR-125b-5p, hsa-miR-10b-5p, hsa-miR-27a-3p, hsa-miR-182-5p, hsa-miR-23a-3p, hsa-miR-3162-3p, hsa-miR-205-5p, hsa-miR-145-5p, hsa-miR-6807-5p, hsa-miR-3685, hsa-miR-27b-3p, hsa-miR-7108-3p, hsa-miR-210-3p, hsa-miR-221-3p, hsa-miR-30c-5p, hsa-miR-130a-3p, hsa-miR-335-5p, hsa-miR-3173-5p, hsa-miR-4684-5p, hsa-miR-4749-3p, hsa-miR-203a-3p,
hsa-miR-320c, hsa-miR-210-5p, hsa-miR-143-3p, hsa-miR-582-3p, hsa-miR-124-3p, hsa-miR-3675-3p, hsa-miR-17-5p, hsa-miR-324-3p, hsa-miR-6752-3p, hsa-miR-34a-5p, hsa-miR-24-3p, hsa-miR-146b-3p, hsa-miR-103a-3p, hsa-miR-19a-3p, hsa-miR-7976, hsa-miR-187-3p, hsa-miR-34c-5p, hsa-miR-582-5p, hsa-miR-874-3p
